Transcription factor: H2AZ1 (H2A.Z variant histone 1) (part 4 of 4)
Species: Homo sapiens
Database: TFLink, small- and large-scale evidence

Targets, continued:
SIRPG, SIRT1, SIRT2, SIRT3, SIRT4, SIRT5, SIRT6, SIRT7, SIVA1, SIX1, SIX2, SIX3, SIX4, SIX5, SKA1, SKA2, SKA3, SKAP1, SKAP2, SKIC2, SKIC3, SKIC8, SKIDA1, SKIL, SKP1,
SKP2, SLAIN2, SLAMF7, SLAMF8, SLBP, SLC10A2, SLC10A3, SLC10A4, SLC10A7, SLC11A1, SLC11A2, SLC12A1, SLC12A2, SLC12A4, SLC12A5, SLC12A6, SLC12A7, SLC12A8, SLC12A9, SLC13A4, SLC14A1, SLC15A1, SLC15A4, SLC16A1, SLC16A10,
SLC16A13, SLC16A14, SLC16A2, SLC16A5, SLC16A6, SLC16A7, SLC16A9, SLC17A2, SLC17A3, SLC17A5, SLC17A7, SLC17A8, SLC17A9, SLC18B1, SLC19A1, SLC19A2, SLC19A3, SLC19A4P, SLC1A1, SLC1A2, SLC1A3, SLC1A4, SLC1A5, SLC20A1, SLC22A15,
SLC22A16, SLC22A17, SLC22A23, SLC22A31, SLC22A4, SLC22A5, SLC22A6, SLC23A1, SLC23A2, SLC24A1, SLC25A1, SLC25A10, SLC25A11, SLC25A12, SLC25A13, SLC25A14, SLC25A15, SLC25A16, SLC25A17, SLC25A19, SLC25A20, SLC25A21, SLC25A22, SLC25A23, SLC25A24,
SLC25A25, SLC25A26, SLC25A27, SLC25A28, SLC25A29, SLC25A3, SLC25A30, SLC25A32, SLC25A35, SLC25A36, SLC25A37, SLC25A38, SLC25A39, SLC25A4, SLC25A40, SLC25A42, SLC25A43, SLC25A44, SLC25A45, SLC25A46, SLC25A48, SLC25A5, SLC25A51, SLC25A53, SLC25A6,
SLC26A11, SLC26A2, SLC26A4, SLC26A5, SLC26A6, SLC26A7, SLC27A1, SLC27A2, SLC27A4, SLC27A5, SLC27A6, SLC29A1, SLC29A2, SLC29A4, SLC2A1, SLC2A10, SLC2A11, SLC2A12, SLC2A13, SLC2A14, SLC2A2, SLC2A3, SLC2A4, SLC2A4RG, SLC2A6,
SLC2A8, SLC2A9, SLC30A1, SLC30A3, SLC30A4, SLC30A5, SLC30A6, SLC30A7, SLC30A9, SLC31A1, SLC31A2, SLC33A1, SLC33A2, SLC34A1, SLC35A1, SLC35A3, SLC35A4, SLC35A5, SLC35B1, SLC35B2, SLC35B3, SLC35B4, SLC35C1, SLC35D1, SLC35D4,
SLC35E1, SLC35E3, SLC35E4, SLC35F2, SLC35F3, SLC35F4, SLC35F5, SLC35F6, SLC35G1, SLC35G2, SLC35H1, SLC36A1, SLC36A2, SLC36A3, SLC36A4, SLC37A1, SLC37A2, SLC37A3, SLC38A1, SLC38A10, SLC38A11, SLC38A12, SLC38A2, SLC38A3, SLC38A5,
SLC38A6, SLC38A7, SLC38A9, SLC39A1, SLC39A10, SLC39A11, SLC39A13, SLC39A14, SLC39A2, SLC39A3, SLC39A4, SLC39A6, SLC39A7, SLC39A8, SLC39A9, SLC3A2, SLC40A1, SLC41A1, SLC41A2, SLC41A3, SLC43A1, SLC43A2, SLC43A3, SLC44A1, SLC44A2,
SLC44A3, SLC44A4, SLC45A1, SLC45A3, SLC45A4, SLC46A1, SLC46A3, SLC47A2, SLC48A1, SLC49A3, SLC49A4, SLC4A11, SLC4A1AP, SLC4A2, SLC4A3, SLC4A4, SLC4A5, SLC4A7, SLC4A8, SLC50A1, SLC51B, SLC52A2, SLC52A3, SLC5A11, SLC5A2,
SLC5A3, SLC5A6, SLC60A1, SLC60A2, SLC61A1, SLC66A1, SLC66A2, SLC66A3, SLC67A1, SLC67A1-AS, SLC67A2, SLC68A1, SLC6A11, SLC6A12, SLC6A15, SLC6A17, SLC6A20, SLC6A4, SLC6A6, SLC6A8, SLC6A9, SLC71A1, SLC71A2, SLC71A3P, SLC75A1,
SLC7A10, SLC7A13, SLC7A5, SLC7A6, SLC7A6OS, SLC7A7, SLC7A8, SLC8A1, SLC8A2, SLC8A3, SLC9A1, SLC9A4, SLC9A5, SLC9A6, SLC9A7, SLC9A9, SLC9B1, SLC9B2, SLC9C1, SLC9D1, SLCO1A2, SLCO2A1, SLCO2B1, SLCO3A1, SLCO4A1,
SLCO5A1, SLCO6A1, SLF1, SLF2, SLFN12, SLFN5, SLIRP, SLIRP-OT1, SLITRK6, SLK, SLMAP, SLN, SLPI, SLTM, SLU7, SLX4, SLX4IP, SLX9, SMAD1, SMAD2, SMAD4, SMAD5, SMAD6, SMAD7, SMAD9,
SMAGP, SMAP1, SMAP2, SMARCA1, SMARCA2, SMARCA4, SMARCA5, SMARCAD1, SMARCAL1, SMARCC1, SMARCC2, SMARCD1, SMARCD2, SMARCD3, SMARCE1, SMC1A, SMC1B, SMC2, SMC3, SMC4, SMC5, SMC6, SMCHD1, SMCO2, SMCO4,
SMCR8, SMDT1, SMG1, SMG5, SMG6, SMG7, SMG8, SMG9, SMIM1, SMIM10L2A, SMIM10L2B, SMIM12, SMIM13, SMIM14, SMIM15, SMIM20, SMIM26, SMIM29, SMIM30, SMIM36, SMIM5, SMIM7, SMIM8, SMKR1, SMN1,
SMNDC1, SMO, SMOX, SMPD1, SMPD2, SMPD4, SMPDL3A, SMPDL3B, SMS, SMTN, SMTNL2, SMU1, SMUG1, SMURF1, SMURF2, SMYD2, SMYD3, SMYD4, SMYD5, SNAI1, SNAI2, SNAI3, SNAP23, SNAP25, SNAP29,
SNAP47, SNAP91, SNAPC1, SNAPC2, SNAPC3, SNAPC4, SNAPIN, SNCA, SNCAIP, SNCG, SND1, SNED1, SNF8, SNIP1, SNN, SNPH, SNRK, SNRNP200, SNRNP25, SNRNP27, SNRNP35, SNRNP40, SNRNP48, SNRNP70, SNRPA,
SNRPA1, SNRPB, SNRPB2, SNRPC, SNRPD1, SNRPD2, SNRPD3, SNRPE, SNRPF, SNRPG, SNTA1, SNTB1, SNTB2, SNTG2, SNU13, SNUPN, SNW1, SNX1, SNX10, SNX11, SNX12, SNX14, SNX15, SNX16, SNX17,
SNX18, SNX19, SNX2, SNX21, SNX22, SNX24, SNX25, SNX27, SNX29, SNX3, SNX30, SNX31, SNX33, SNX4, SNX5, SNX6, SNX7, SNX8, SNX9, SOAT1, SOBP, SOCS1, SOCS2, SOCS3, SOCS4,
SOCS6, SOCS7, SOD1, SOD2, SOFU1, SON, SORBS1, SORBS2, SORBS3, SORCS2, SORL1, SORT1, SOS1, SOS2, SOSTDC1, SOWAHA, SOWAHD, SOX12, SOX13, SOX14, SOX18, SOX2, SOX6, SOX7, SOX8,
SOX9, SP1, SP100, SP110, SP140, SP140L, SP2, SP3, SP4, SP5, SP6, SP8, SPA17, SPAAR, SPACA5, SPACA6, SPACA7, SPACA9, SPAG1, SPAG17, SPAG4, SPAG5, SPAG6, SPAG7, SPAG9,
SPARC, SPARCL1, SPAST, SPATA1, SPATA12, SPATA13, SPATA17, SPATA2, SPATA20, SPATA24, SPATA2L, SPATA31A6, SPATA31F3, SPATA33, SPATA4, SPATA6, SPATA6L, SPATA7, SPATS2, SPATS2L, SPC24, SPC25, SPCS1, SPCS2, SPCS3,
SPDL1, SPDYC, SPECC1, SPECC1L, SPEF2, SPEG, SPEM2, SPEN, SPESP1, SPG11, SPG21, SPG7, SPHK1, SPHK2, SPIC, SPICE1, SPIDR, SPIN1, SPIN2B, SPIN3, SPIN4, SPINDOC, SPINK13, SPINK2, SPINT1,
SPINT2, SPIRE1, SPIRE2, SPMAP2, SPMAP2L, SPMIP11, SPMIP4, SPMIP6, SPNS1, SPNS2, SPNS3, SPOCD1, SPOCK1, SPOCK3, SPOP, SPOPL, SPOUT1, SPP1, SPPL2A, SPPL2B, SPPL2C, SPPL3, SPR, SPRED1, SPRED2,
SPRED3, SPRING, SPRR2D, SPRTN, SPRY1, SPRY2, SPRY3, SPRYD3, SPRYD7, SPSB1, SPSB2, SPSB3, SPSB4, SPTAN1, SPTB, SPTBN1, SPTBN2, SPTBN4, SPTBN5, SPTLC1, SPTLC2, SPTSSA, SPTSSB, SPTY2D1, SQLE,
SQOR, SQSTM1, SRBD1, SRC, SRCAP, SRCIN1, SRD5A1, SRD5A3, SREBF1, SREBF2, SREK1, SREK1IP1, SRF, SRFBP1, SRGAP1, SRGAP2, SRGAP3, SRI, SRM, SRP14, SRP19, SRP54, SRP68, SRP9, SRPK1,
SRPK2, SRPRA, SRPRB, SRPX, SRPX2, SRR, SRRD, SRRM1, SRRM2, SRRM3, SRRM4, SRRM5, SRRT, SRSF1, SRSF10, SRSF11, SRSF2, SRSF3, SRSF4, SRSF5, SRSF6, SRSF7, SRSF8, SRSF9, SRXN1,
SS18, SS18L2, SSB, SSBP1, SSBP2, SSBP3, SSBP4, SSH1, SSH2, SSH3, SSMEM1, SSNA1, SSPN, SSR1, SSR2, SSR3, SSR4, SSRP1, SSTR5, SSU72, SSX2IP, ST13, ST14, ST20, ST3GAL1,
ST3GAL2, ST3GAL3, ST3GAL4, ST3GAL5, ST3GAL6, ST6GAL1, ST6GALNAC3, ST6GALNAC4, ST6GALNAC6, ST7, ST7L, ST8SIA1, ST8SIA6, STAB1, STAB2, STAG1, STAG2, STAG3, STAM, STAM2, STAMBP, STAMBPL1, STAP1, STAP2, STARD10,
STARD13, STARD3, STARD3NL, STARD4, STARD5, STARD6, STARD7, STARD8, STAT1, STAT2, STAT3, STAT4, STAT6, STATH, STAU1, STAU2, STC1, STC2, STEAP1, STEAP1B, STEAP2, STEAP3, STEAP4, STEEP1, STIM1,
STIM2, STIMATE, STIMATE-MUSTN1, STING1, STIP1, STK10, STK11, STK11IP, STK16, STK17A, STK17B, STK24, STK25, STK26, STK3, STK31, STK32A, STK32B, STK32C, STK33, STK35, STK36, STK38, STK38L, STK39,
STK4, STK40, STKLD1, STMN1, STMN3, STMND1, STMP1, STN1, STOM, STOML1, STOML2, STOML3, STON2, STOX1, STPG1, STPG2, STPG4, STRA6, STRA8, STRADB, STRBP, STRIP1, STRIP2, STRN3, STRN4,
STT3A, STT3B, STUB1, STUM, STX10, STX11, STX12, STX16, STX16-NPEPL1, STX17, STX18, STX1A, STX1B, STX2, STX3, STX4, STX5, STX6, STX7, STX8, STXBP1, STXBP2, STXBP3, STXBP4, STXBP5,
STYK1, STYX, STYXL1, SUB1, SUCLA2, SUCLG1, SUCLG2, SUCO, SUDS3, SUFU, SUGCT, SUGP1, SUGP2, SUGT1, SULF2, SULT1A1, SULT1A2, SULT1B1, SULT1C2, SULT2B1, SULT4A1, SULT6B1, SUMF1, SUMF2, SUMO1,
SUMO2, SUMO3, SUN1, SUN2, SUN3, SUN5, SUOX, SUPT16H, SUPT20H, SUPT3H, SUPT4H1, SUPT5H, SUPT6H, SUPT7L, SUPV3L1, SURF1, SURF2, SURF4, SURF6, SUSD1, SUSD3, SUSD4, SUSD6, SUV39H1, SUV39H2,
SUZ12, SV2B, SVBP, SVIL, SVIP, SVOP, SVOPL, SWAP70, SWI5, SWSAP1, SWT1, SYBU, SYCE1L, SYCE2, SYCE3, SYCP1, SYCP2, SYCP2L, SYDE1, SYDE2, SYF2, SYK, SYMPK, SYN1, SYN2,
SYN3, SYNC, SYNCRIP, SYNE1, SYNE2, SYNE4, SYNGAP1, SYNGR1, SYNGR2, SYNGR3, SYNGR4, SYNJ1, SYNJ2, SYNJ2BP, SYNJ2BP-COX16, SYNM, SYNPO, SYNPO2, SYNPO2L, SYNRG, SYP, SYPL1, SYS1, SYS1-DBNDD2, SYT1,
SYT12, SYT17, SYT3, SYT5, SYT7, SYT8, SYTL1, SYTL2, SYTL3, SYTL4, SYTL5, SYVN1, SZRD1, SZT2, TAB1, TAB2, TAB3, TACC1, TACC2, TACC3, TACO1, TACR2, TACSTD2, TADA1, TADA2B,
TADA3, TAF10, TAF12, TAF13, TAF15, TAF1A, TAF1B, TAF1C, TAF1D, TAF1L, TAF2, TAF3, TAF4, TAF4B, TAF5, TAF5L, TAF6, TAF6L, TAF7, TAF8, TAF9, TAFA2, TAFA4, TAFAZZIN, TAGLN,
TAGLN2, TAL1, TALDO1, TAMM41, TANC1, TANGO2, TANGO6, TANK, TAOK1, TAOK2, TAOK3, TAP1, TAP2, TAPBP, TAPT1, TARBP1, TARBP2, TARDBP, TARS1, TARS2, TARS3, TAS1R1, TAS2R14, TAS2R41, TASOR,
TASOR2, TASP1, TATDN1, TATDN2, TATDN3, TAX1BP1, TAX1BP3, TBC1D1, TBC1D10A, TBC1D12, TBC1D13, TBC1D14, TBC1D15, TBC1D17, TBC1D19, TBC1D2, TBC1D20, TBC1D22A, TBC1D22B, TBC1D23, TBC1D24, TBC1D28, TBC1D2B, TBC1D30, TBC1D31,
TBC1D32, TBC1D4, TBC1D5, TBC1D8, TBC1D8B, TBC1D9, TBCA, TBCB, TBCC, TBCCD1, TBCD, TBCE, TBCK, TBK1, TBKBP1, TBL1X, TBL1XR1, TBL2, TBL3, TBP, TBPL1, TBX1, TBX10, TBX18, TBX21,
TBX3, TBX4, TBX6, TBXA2R, TBXAS1, TC2N, TCAF1, TCAF2C, TCAIM, TCAP, TCEA1, TCEA2, TCEA3, TCEAL4, TCEAL8, TCEAL9, TCEANC, TCEANC2, TCERG1, TCF12, TCF19, TCF20, TCF21, TCF25, TCF3,
TCF7, TCF7L1, TCF7L2, TCFL5, TCHP, TCL1B, TCN2, TCOF1, TCP1, TCP11, TCP11L1, TCP11L2, TCTN1, TCTN2, TCTN3, TDG, TDO2, TDP1, TDP2, TDRD10, TDRD12, TDRD3, TDRD7, TDRKH, TEAD1,
TEAD2, TEAD3, TEAD4, TECPR1, TECPR2, TECR, TEDC1, TEDC2, TEF, TEFM, TEKT1, TEKT4, TELO2, TEN1, TENM2, TENM3, TENM4, TENT2, TENT4A, TENT4B, TENT5A, TENT5B, TENT5C, TEP1, TEPSIN,
TERB2, TERF1, TERF2, TERF2IP, TERT, TES, TESC, TESK1, TESK2, TESMIN, TET1, TET2, TEX10, TEX11, TEX12, TEX13B, TEX14, TEX19, TEX2, TEX22, TEX261, TEX264, TEX30, TEX47, TEX48,
TEX53, TEX55, TEX9, TF, TFAM, TFAP2A, TFAP2C, TFAP4, TFB1M, TFB2M, TFCP2, TFCP2L1, TFDP1, TFDP2, TFDP3, TFE3, TFEB, TFEC, TFG, TFIP11, TFPI, TFPT, TFR2, TFRC, TG,
TGDS, TGFA, TGFB1, TGFB3, TGFBI, TGFBR1, TGFBR2, TGFBR3, TGFBR3L, TGFBRAP1, TGIF1, TGIF2, TGIF2-RAB5IF, TGM2, TGM7, TGOLN2, TGS1, TH, THADA, THAP1, THAP10, THAP11, THAP12, THAP2, THAP3,
THAP4, THAP5, THAP6, THAP7, THAP8, THAP9, THBD, THBS1, THEM4, THEM6, THEMIS, THEMIS2, THG1L, THNSL1, THOC1, THOC2, THOC3, THOC5, THOC6, THOP1, THRA, THRAP3, THRB, THSD4, THSD7A,
THTPA, THUMPD1, THUMPD2, THUMPD3, THYN1, TIA1, TIAL1, TIAM1, TIAM2, TICAM1, TICAM2, TICRR, TIFA, TIGAR, TIGD1, TIGD2, TIGD3, TIGD4, TIGD5, TIGD6, TIGD7, TIGIT, TIMELESS, TIMM10, TIMM10B,
TIMM13, TIMM17A, TIMM21, TIMM22, TIMM23, TIMM23B, TIMM29, TIMM44, TIMM50, TIMM8A, TIMM8B, TIMM9, TIMMDC1, TIMP1, TIMP2, TIMP3, TINAG, TINAGL1, TINCR, TINF2, TIPARP, TIPE1, TIPE2, TIPE3, TIPIN,
TIPRL, TIRAP, TJAP1, TJP1, TJP2, TJP3, TK1, TK2, TKT, TLCD1, TLCD2, TLCD3A, TLCD3B, TLCD4, TLCD4-RWDD3, TLCD5, TLDC2, TLE1, TLE2, TLE3, TLE5, TLE6, TLK1, TLK2, TLL1,
TLL2, TLN1, TLN2, TLNRD1, TLR1, TLR10, TLR2, TLR3, TLR5, TLX3, TM2D1, TM2D2, TM2D3, TM4SF18, TM4SF4, TM7SF2, TM7SF3, TM9SF1, TM9SF2, TM9SF3, TM9SF4, TMA16, TMA7, TMBIM1, TMBIM4,
TMBIM6, TMC1, TMC2, TMC4, TMC5, TMC6, TMC7, TMCC1, TMCC2, TMCC3, TMCO1, TMCO2, TMCO4, TMCO5A, TMCO6, TMED1, TMED10, TMED2, TMED3, TMED4, TMED5, TMED7, TMED8, TMED9, TMEFF1,
TMEFF2, TMEM100, TMEM101, TMEM102, TMEM105, TMEM106A, TMEM106B, TMEM106C, TMEM107, TMEM108, TMEM11, TMEM114, TMEM115, TMEM116, TMEM117, TMEM120A, TMEM120B, TMEM121, TMEM123, TMEM125, TMEM126A, TMEM126B, TMEM127, TMEM128, TMEM129,
TMEM130, TMEM131, TMEM131L, TMEM132A, TMEM132B, TMEM134, TMEM135, TMEM138, TMEM139, TMEM141, TMEM143, TMEM144, TMEM145, TMEM147, TMEM14A, TMEM14B, TMEM150A, TMEM150B, TMEM150C, TMEM151A, TMEM151B, TMEM154, TMEM156, TMEM158, TMEM160,
TMEM161A, TMEM161B, TMEM163, TMEM164, TMEM165, TMEM167A, TMEM167B, TMEM169, TMEM17, TMEM170A, TMEM170B, TMEM171, TMEM175, TMEM177, TMEM178A, TMEM179B, TMEM18, TMEM181, TMEM182, TMEM183A, TMEM184A, TMEM184B, TMEM185A, TMEM185B, TMEM186,
TMEM187, TMEM191C, TMEM192, TMEM196, TMEM198, TMEM200A, TMEM200B, TMEM201, TMEM203, TMEM205, TMEM208, TMEM209, TMEM212, TMEM213, TMEM214, TMEM216, TMEM218, TMEM219, TMEM221, TMEM222, TMEM223, TMEM229B, TMEM230, TMEM231, TMEM232,
TMEM234, TMEM235, TMEM237, TMEM242, TMEM243, TMEM244, TMEM245, TMEM247, TMEM248, TMEM25, TMEM253, TMEM254, TMEM255B, TMEM256, TMEM256-PLSCR3, TMEM258, TMEM259, TMEM26, TMEM260, TMEM263, TMEM266, TMEM267, TMEM268, TMEM272, TMEM33,
TMEM35B, TMEM37, TMEM38A, TMEM38B, TMEM39A, TMEM39B, TMEM40, TMEM41A, TMEM41B, TMEM42, TMEM44, TMEM45A, TMEM45B, TMEM50A, TMEM50B, TMEM51, TMEM52, TMEM53, TMEM54, TMEM59, TMEM59L, TMEM61, TMEM62, TMEM63A, TMEM63B,
TMEM63C, TMEM64, TMEM65, TMEM67, TMEM68, TMEM69, TMEM70, TMEM74, TMEM74B, TMEM79, TMEM80, TMEM82, TMEM86A, TMEM87A, TMEM87B, TMEM8B, TMEM9, TMEM91, TMEM92, TMEM94, TMEM97, TMEM98, TMEM9B, TMF1, TMIGD3,
TMLHE, TMOD1, TMOD2, TMOD3, TMPO, TMPPE, TMPRSS11B, TMPRSS11E, TMPRSS11F, TMPRSS4, TMPRSS7, TMSB10, TMSB15A, TMSB15B, TMSB4X, TMT1A, TMT1B, TMTC1, TMTC2, TMTC3, TMTC4, TMUB1, TMUB2, TMX1, TMX2,
TMX3, TMX4, TNC, TNFAIP1, TNFAIP2, TNFAIP3, TNFAIP6, TNFAIP8, TNFRSF10A, TNFRSF10B, TNFRSF10C, TNFRSF10D, TNFRSF11B, TNFRSF12A, TNFRSF18, TNFRSF19, TNFRSF1A, TNFRSF21, TNFRSF8, TNFRSF9, TNFSF10, TNFSF12, TNFSF13, TNFSF18, TNFSF9,
TNIK, TNIP1, TNIP2, TNIP3, TNK1, TNK2, TNKS, TNKS2, TNNC1, TNNC2, TNNI2, TNNI3, TNNI3K, TNNT1, TNNT2, TNNT3, TNPO1, TNPO2, TNPO3, TNR, TNRC6A, TNRC6B, TNRC6C, TNS1, TNS2,
TNS3, TNXB, TOB1, TOB2, TOE1, TOGARAM1, TOGARAM2, TOLLIP, TOM1, TOM1L1, TOM1L2, TOMM20, TOMM20L, TOMM22, TOMM34, TOMM40, TOMM40L, TOMM5, TOMM6, TOMM7, TOMM70, TONSL, TOP1, TOP1MT, TOP2A,
TOP2B, TOP3A, TOP3B, TOP6BL, TOPBP1, TOPORS, TOR1A, TOR1AIP1, TOR1AIP2, TOR1B, TOR2A, TOR3A, TOX, TOX2, TOX4, TP53, TP53BP1, TP53BP2, TP53I11, TP53I13, TP53I3, TP53INP1, TP53INP2, TP53RK, TP63,
TP73, TPBG, TPBGL, TPCN1, TPCN2, TPD52, TPD52L1, TPD52L2, TPGS1, TPGS2, TPH2, TPI1, TPK1, TPM1, TPM2, TPM3, TPM4, TPMT, TPO, TPP1, TPP2, TPPP, TPR, TPRA1, TPRG1,
TPRG1L, TPRKB, TPRN, TPST1, TPST2, TPT1, TPX2, TRA2A, TRA2B, TRABD, TRABD2A, TRADD, TRAF1, TRAF2, TRAF3, TRAF3IP2, TRAF4, TRAF5, TRAF6, TRAFD1, TRAIP, TRAJ23, TRAJ24, TRAJ5, TRAJ7,
TRAK1, TRAK2, TRAM1, TRAM2, TRANK1, TRAP1, TRAPPC1, TRAPPC11, TRAPPC12, TRAPPC13, TRAPPC14, TRAPPC2, TRAPPC2B, TRAPPC2L, TRAPPC3, TRAPPC3L, TRAPPC4, TRAPPC5, TRAPPC6A, TRAPPC6B, TRAPPC8, TRAPPC9, TRAT1, TRAV1-1, TRAV12-1,
TRAV13-1, TRAV13-2, TRAV16, TRAV17, TRAV18, TRAV22, TRAV24, TRAV29DV5, TRAV3, TRAV30, TRAV34, TRAV40, TRAV41, TRAV5, TRAV6, TRAV8-3, TRAV8-4, TRAV8-6, TRAV8-7, TRBV13, TRBV14, TRBV2, TRBV20-1, TRBV20OR9-2, TRBV7-3,
TRBV7-4, TRBV9, TRDMT1, TRDV3, TREM1, TREML4, TRERF1, TREX1, TREX2, TRGJP, TRGJP2, TRGV1, TRGV10, TRGV2, TRGV3, TRGV8, TRGV9, TRHDE, TRIAP1, TRIB1, TRIB2, TRIB3, TRIL, TRIM11, TRIM13,
TRIM14, TRIM15, TRIM16, TRIM16L, TRIM2, TRIM21, TRIM22, TRIM23, TRIM24, TRIM25, TRIM26, TRIM27, TRIM28, TRIM29, TRIM3, TRIM32, TRIM33, TRIM34, TRIM35, TRIM36, TRIM37, TRIM38, TRIM39, TRIM4, TRIM41,
TRIM44, TRIM45, TRIM46, TRIM47, TRIM5, TRIM52, TRIM54, TRIM55, TRIM56, TRIM59, TRIM6, TRIM6-TRIM34, TRIM62, TRIM65, TRIM68, TRIM69, TRIM7, TRIM72, TRIM9, TRIML2, TRIO, TRIOBP, TRIP10, TRIP11, TRIP12,
TRIP4, TRIP6, TRIQK, TRIT1, TRMO, TRMT1, TRMT10A, TRMT10B, TRMT10C, TRMT11, TRMT112, TRMT13, TRMT1L, TRMT2A, TRMT2B, TRMT44, TRMT5, TRMT6, TRMT61A, TRMT61B, TRMT9B, TRMU, TRNAU1AP, TRNP1, TRNT1,
TROAP, TRPC1, TRPC3, TRPC4AP, TRPC6, TRPM1, TRPM2, TRPM4, TRPM6, TRPM7, TRPM8, TRPT1, TRPV2, TRPV3, TRPV6, TRRAP, TRUB1, TRUB2, TSACC, TSC1, TSC2, TSC22D1, TSC22D2, TSC22D3, TSC22D4,
TSEN15, TSEN2, TSEN34, TSEN54, TSG101, TSGA10, TSHB, TSHR, TSHZ1, TSHZ2, TSKU, TSLIG1, TSLIG2, TSLIG3A, TSLIG3B, TSLIG3C, TSN, TSNARE1, TSNAX, TSNAX-DISC1, TSNAXIP1, TSPAN1, TSPAN10, TSPAN12, TSPAN13,
TSPAN14, TSPAN15, TSPAN16, TSPAN17, TSPAN18, TSPAN19, TSPAN3, TSPAN31, TSPAN33, TSPAN4, TSPAN5, TSPAN6, TSPAN8, TSPAN9, TSPO, TSPOAP1, TSPYL1, TSR1, TSR2, TSR3, TSSC4, TSSK3, TST, TSTD1, TSTD2,
TSTD3P, TTBK1, TTBK2, TTC1, TTC12, TTC13, TTC14, TTC16, TTC17, TTC19, TTC21A, TTC21B, TTC22, TTC23, TTC23L, TTC24, TTC27, TTC28, TTC29, TTC3, TTC31, TTC32, TTC33, TTC34, TTC39A,
TTC39B, TTC39C, TTC4, TTC5, TTC7A, TTC8, TTC9, TTC9C, TTF1, TTF2, TTI1, TTI2, TTK, TTL, TTLL1, TTLL11, TTLL12, TTLL13, TTLL4, TTLL5, TTLL6, TTLL7, TTLL9, TTN, TTPA,
TTPAL, TTYH1, TTYH2, TTYH3, TUBA1A, TUBA1B, TUBA1C, TUBA4A, TUBA4B, TUBAL3, TUBB, TUBB2A, TUBB3, TUBB4A, TUBB4B, TUBB6, TUBB8, TUBD1, TUBE1, TUBG1, TUBG2, TUBGCP2, TUBGCP3, TUBGCP4, TUBGCP5,
TUBGCP6, TUFT1, TULP2, TULP3, TULP4, TUSC2, TUT1, TUT4, TUT7, TVP23A, TVP23B, TVP23C, TWF1, TWF2, TWIST1, TWNK, TWSG1, TXK, TXLNB, TXN, TXN2, TXNDC11, TXNDC12, TXNDC15, TXNDC16,
TXNDC17, TXNDC5, TXNDC9, TXNL1, TXNL4A, TXNL4B, TXNRD1, TXNRD2, TXNRD3, TYK2, TYMP, TYR, TYRO3, TYRP1, TYSND1, TYW1, TYW1B, TYW2, TYW3, TYW5, TZMP1, U2AF1L4, U2AF2, U2SURP, UACA,
UAP1, UAP1L1, UBA1, UBA2, UBA3, UBA5, UBA52, UBA6, UBAC1, UBAC2, UBALD1, UBALD2, UBAP1, UBAP2, UBAP2L, UBASH3B, UBB, UBC, UBD, UBE2A, UBE2B, UBE2C, UBE2D1, UBE2D2, UBE2D3,
UBE2E1, UBE2E2, UBE2E3, UBE2F, UBE2F-SCLY, UBE2G1, UBE2G2, UBE2H, UBE2I, UBE2J1, UBE2J2, UBE2K, UBE2L3, UBE2L5, UBE2L6, UBE2M, UBE2N, UBE2O, UBE2Q1, UBE2Q2, UBE2Q2P16, UBE2S, UBE2U, UBE2V1, UBE2W,
UBE2Z, UBE3A, UBE3B, UBE3C, UBE3D, UBE4A, UBE4B, UBFD1, UBIAD1, UBL3, UBL4A, UBL5, UBL7, UBLCP1, UBN1, UBN2, UBOX5, UBP1, UBQLN1, UBQLN2, UBQLN4, UBR1, UBR2, UBR3, UBR4,
UBR5, UBR7, UBTD1, UBTD2, UBTF, UBXN1, UBXN11, UBXN2A, UBXN2B, UBXN4, UBXN6, UBXN7, UBXN8, UCHL1, UCHL3, UCHL5, UCK1, UCK2, UCKL1, UCN2, UCP2, UEVLD, UFC1, UFD1, UFM1,
UFSP1, UFSP2, UGCG, UGGT1, UGGT2, UGP2, UGT2A3, UGT2B4, UGT8, UHMK1, UHRF1, UHRF2, UIMC1, ULBP1, ULBP2, ULBP3, ULK2, ULK3, ULK4, UMAD1, UMPS, UNC119, UNC119B, UNC13A, UNC13B,
UNC13D, UNC45A, UNC50, UNC5A, UNC5B, UNC5CL, UNC79, UNC80, UNC93B1, UNG, UNK, UNKL, UPF1, UPF2, UPF3A, UPF3B, UPK2, UPK3A, UPK3BL1, UPP1, UPP2, UPRT, UQCC1, UQCC2, UQCC4,
UQCC5, UQCC6, UQCR10, UQCR11, UQCRB, UQCRC1, UQCRC2, UQCRFS1, UQCRH, UQCRQ, URB1, URB2, URGCP, URGCP-MRPS24, URI1, URM1, UROD, UROS, USB1, USE1, USF1, USF3, USH1C, USH1G, USHBP1,
USO1, USP12, USP13, USP14, USP15, USP16, USP17L23, USP18, USP19, USP2, USP20, USP21, USP22, USP24, USP25, USP27X, USP28, USP30, USP31, USP32, USP33, USP34, USP35, USP36, USP37,
USP38, USP39, USP4, USP40, USP42, USP43, USP44, USP45, USP46, USP47, USP48, USP49, USP5, USP53, USP54, USP6NL, USP7, USP8, USPL1, UST, UTP11, UTP14A, UTP15, UTP18, UTP20,
UTP23, UTP25, UTP3, UTP4, UTP6, UTRN, UTS2B, UVRAG, UVSSA, UXS1, UXT, VAC14, VAMP1, VAMP2, VAMP3, VAMP4, VAMP8, VANGL1, VAPA, VAPB, VARS1, VARS2, VASH1, VASH2, VASN,
VASP, VAT1, VAV1, VAV2, VAX2, VBP1, VCAN, VCF1, VCF2, VCL, VCP, VCPIP1, VCPKMT, VDAC1, VDAC3, VDR, VEGFA, VEGFB, VEGFC, VEPH1, VEZT, VGF, VGLL3, VGLL4, VHL,
VILL, VIM, VIPAS39, VIPR1, VIRMA, VIT, VKORC1, VKORC1L1, VMA12, VMA21, VMA22, VMAC, VMP1, VNN2, VOPP1, VPREB3, VPS11, VPS13A, VPS13B, VPS13C, VPS13D, VPS18, VPS25, VPS26A, VPS26B,
VPS26C, VPS28, VPS29, VPS33A, VPS33B, VPS35, VPS35L, VPS36, VPS37A, VPS37B, VPS37C, VPS39, VPS41, VPS45, VPS4A, VPS4B, VPS50, VPS51, VPS52, VPS53, VPS54, VPS72, VPS8, VPS9D1, VRK2,
VRK3, VRTN, VSIG1, VSIG10, VSIG10L, VSIG8, VSIR, VSNL1, VTA1, VTCN1, VTI1A, VTN, VWA3B, VWA5A, VWA5B2, VWA8, VWDE, VWF, VXN, WAC, WAPL, WARS1, WASF1, WASF2, WASF3,
WASHC2A, WASHC2C, WASHC3, WASHC4, WASHC5, WASL, WBP11, WBP1L, WBP2, WBP4, WDCP, WDFY1, WDFY2, WDFY3, WDHD1, WDPCP, WDR11, WDR12, WDR17, WDR18, WDR19, WDR20, WDR24, WDR25, WDR26,
WDR27, WDR3, WDR31, WDR33, WDR35, WDR36, WDR37, WDR38, WDR4, WDR41, WDR43, WDR45, WDR45B, WDR46, WDR47, WDR48, WDR5, WDR53, WDR54, WDR55, WDR59, WDR5B, WDR6, WDR62, WDR7,
WDR70, WDR72, WDR73, WDR74, WDR75, WDR76, WDR77, WDR81, WDR82, WDR83, WDR83OS, WDR87, WDR89, WDR91, WDR93, WDSUB1, WDTC1, WFDC10A, WFDC2, WFDC3, WFS1, WHAMM, WHR1, WHRN, WIPF1,
WIPF2, WIPF3, WIPI1, WIPI2, WIZ, WLS, WNK1, WNK2, WNK3, WNT1, WNT10A, WNT10B, WNT11, WNT16, WNT2B, WNT3A, WNT4, WNT5B, WNT6, WNT7A, WNT7B, WNT8B, WNT9A, WRAP53, WRAP73,
WRN, WRNIP1, WSB1, WSB2, WSCD1, WSCD2, WTAP, WTIP, WWC1, WWC2, WWC3, WWOX, WWP1, WWP2, WWTR1, XBP1, XDH, XIAP, XIRP2, XK, XKR9, XPA, XPC, XPNPEP1, XPNPEP2,
XPNPEP3, XPO1, XPO4, XPO5, XPO6, XPO7, XPOT, XPR1, XRCC1, XRCC2, XRCC3, XRCC4, XRCC6, XRN1, XRRA1, XTBD1, XXYLT1, XYLB, XYLT1, XYLT2, YAE1, YAF2, YAP1, YARS1, YARS2,
YBEY, YBX1, YBX2, YBX3, YDJC, YEATS2, YEATS4, YES1, YIF1A, YIF1B, YIPF1, YIPF2, YIPF3, YIPF4, YIPF5, YIPF7, YJU2, YJU2B, YKT6, YLPM1, YME1L1, YOD1, YPEL2, YPEL4, YPEL5,
YRDC, YTHDC1, YTHDC2, YTHDF1, YTHDF2, YTHDF3, YWHAB, YWHAE, YWHAG, YWHAH, YWHAQ, YWHAZ, YY1, YY1AP1, ZAR1L, ZBBX, ZBED1, ZBED11, ZBED2, ZBED3, ZBED4, ZBED5, ZBED6, ZBED8, ZBP1,
ZBTB1, ZBTB10, ZBTB11, ZBTB12, ZBTB14, ZBTB16, ZBTB17, ZBTB18, ZBTB20, ZBTB21, ZBTB22, ZBTB24, ZBTB25, ZBTB26, ZBTB3, ZBTB34, ZBTB35, ZBTB37, ZBTB38, ZBTB39, ZBTB41, ZBTB42, ZBTB43, ZBTB44, ZBTB46,
ZBTB47, ZBTB48, ZBTB5, ZBTB6, ZBTB7A, ZBTB7B, ZBTB7C, ZBTB8A, ZBTB9, ZC2HC1A, ZC2HC1C, ZC3H11A, ZC3H11D, ZC3H12A, ZC3H13, ZC3H14, ZC3H15, ZC3H18, ZC3H4, ZC3H6, ZC3H7A, ZC3H7B, ZC3H8, ZC3HAV1, ZC3HAV1L,
ZC3HC1, ZC4H2, ZCCHC10, ZCCHC17, ZCCHC2, ZCCHC24, ZCCHC4, ZCCHC7, ZCCHC8, ZCCHC9, ZCRB1, ZCWPW1, ZCWPW2, ZDBF2, ZDHHC1, ZDHHC12, ZDHHC13, ZDHHC16, ZDHHC17, ZDHHC18, ZDHHC2, ZDHHC20, ZDHHC21, ZDHHC22, ZDHHC23,
ZDHHC24, ZDHHC3, ZDHHC5, ZDHHC6, ZDHHC7, ZDHHC8, ZDHHC9, ZEB1, ZEB2, ZER1, ZFAND1, ZFAND2A, ZFAND2B, ZFAND3, ZFAND4, ZFAND5, ZFAND6, ZFAT, ZFC3H1, ZFHX2, ZFHX3, ZFHX4, ZFP1, ZFP14, ZFP30,
ZFP36L1, ZFP36L2, ZFP37, ZFP42, ZFP57, ZFP62, ZFP64, ZFP90, ZFP91, ZFP91-CNTF, ZFPL1, ZFPM1, ZFR, ZFTA, ZFTRAF1, ZFYVE1, ZFYVE16, ZFYVE19, ZFYVE21, ZFYVE26, ZFYVE27, ZFYVE28, ZFYVE9, ZGPAT, ZGRF1,
ZHX1, ZHX1-C8orf76, ZHX3, ZIC1, ZIC2, ZKSCAN1, ZKSCAN2, ZKSCAN3, ZKSCAN4, ZKSCAN5, ZKSCAN8, ZMAT1, ZMAT2, ZMAT3, ZMAT5, ZMIZ1, ZMIZ2, ZMPSTE24, ZMYM1, ZMYM2, ZMYM3, ZMYM4, ZMYM5, ZMYM6, ZMYND10,
ZMYND11, ZMYND12, ZMYND19, ZMYND8, ZNF100, ZNF101, ZNF106, ZNF107, ZNF112, ZNF114, ZNF117, ZNF12, ZNF121, ZNF124, ZNF133, ZNF134, ZNF138, ZNF14, ZNF142, ZNF143, ZNF146, ZNF148, ZNF155, ZNF16, ZNF160,
ZNF165, ZNF169, ZNF17, ZNF174, ZNF175, ZNF177, ZNF18, ZNF180, ZNF181, ZNF182, ZNF184, ZNF189, ZNF19, ZNF197, ZNF2, ZNF20, ZNF200, ZNF202, ZNF205, ZNF211, ZNF212, ZNF213, ZNF215, ZNF217, ZNF219,
ZNF22, ZNF221, ZNF222, ZNF224, ZNF225, ZNF226, ZNF227, ZNF23, ZNF230, ZNF232, ZNF233, ZNF234, ZNF235, ZNF239, ZNF24, ZNF248, ZNF25, ZNF250, ZNF251, ZNF254, ZNF26, ZNF263, ZNF264, ZNF266, ZNF267,
ZNF268, ZNF273, ZNF274, ZNF275, ZNF276, ZNF277, ZNF28, ZNF280A, ZNF280B, ZNF280C, ZNF280D, ZNF281, ZNF282, ZNF283, ZNF286A, ZNF292, ZNF296, ZNF3, ZNF30, ZNF302, ZNF304, ZNF311, ZNF317, ZNF318, ZNF319,
ZNF32, ZNF320, ZNF321P, ZNF322, ZNF324, ZNF324B, ZNF326, ZNF329, ZNF333, ZNF334, ZNF335, ZNF337, ZNF33A, ZNF33B, ZNF341, ZNF343, ZNF346, ZNF35, ZNF350, ZNF354A, ZNF354B, ZNF358, ZNF362, ZNF365, ZNF367,
ZNF37A, ZNF383, ZNF384, ZNF385A, ZNF385B, ZNF385C, ZNF391, ZNF394, ZNF395, ZNF396, ZNF397, ZNF398, ZNF407, ZNF408, ZNF41, ZNF410, ZNF414, ZNF416, ZNF417, ZNF419, ZNF423, ZNF425, ZNF428, ZNF430, ZNF431,
ZNF432, ZNF436, ZNF438, ZNF44, ZNF440, ZNF441, ZNF443, ZNF444, ZNF445, ZNF446, ZNF449, ZNF45, ZNF451, ZNF462, ZNF467, ZNF468, ZNF473, ZNF48, ZNF480, ZNF483, ZNF484, ZNF485, ZNF487, ZNF488, ZNF490,
ZNF491, ZNF493, ZNF496, ZNF497, ZNF500, ZNF502, ZNF503, ZNF507, ZNF511, ZNF511-PRAP1, ZNF512, ZNF513, ZNF514, ZNF516, ZNF517, ZNF518A, ZNF518B, ZNF519, ZNF521, ZNF524, ZNF525, ZNF526, ZNF527, ZNF530, ZNF532,
ZNF536, ZNF543, ZNF544, ZNF546, ZNF547, ZNF548, ZNF551, ZNF552, ZNF554, ZNF555, ZNF557, ZNF558, ZNF561, ZNF562, ZNF564, ZNF565, ZNF566, ZNF567, ZNF57, ZNF572, ZNF573, ZNF574, ZNF575, ZNF576, ZNF579,
ZNF580, ZNF581, ZNF584, ZNF585A, ZNF585B, ZNF586, ZNF587B, ZNF589, ZNF592, ZNF593, ZNF594, ZNF596, ZNF597, ZNF598, ZNF599, ZNF600, ZNF607, ZNF608, ZNF609, ZNF611, ZNF613, ZNF614, ZNF615, ZNF616, ZNF618,
ZNF619, ZNF620, ZNF621, ZNF622, ZNF624, ZNF627, ZNF628, ZNF638, ZNF639, ZNF641, ZNF644, ZNF646, ZNF648, ZNF649, ZNF652, ZNF653, ZNF654, ZNF655, ZNF658, ZNF664, ZNF668, ZNF669, ZNF670, ZNF670-ZNF695, ZNF672,
ZNF674, ZNF675, ZNF678, ZNF684, ZNF687, ZNF688, ZNF689, ZNF691, ZNF692, ZNF695, ZNF696, ZNF697, ZNF699, ZNF7, ZNF70, ZNF700, ZNF701, ZNF703, ZNF704, ZNF705A, ZNF706, ZNF707, ZNF708, ZNF709, ZNF710,
ZNF711, ZNF713, ZNF714, ZNF721, ZNF738, ZNF74, ZNF740, ZNF746, ZNF747, ZNF749, ZNF75D, ZNF76, ZNF761, ZNF764, ZNF765, ZNF766, ZNF768, ZNF77, ZNF770, ZNF771, ZNF772, ZNF774, ZNF775, ZNF776, ZNF777,
ZNF778, ZNF780A, ZNF780B, ZNF782, ZNF783, ZNF784, ZNF786, ZNF787, ZNF789, ZNF79, ZNF791, ZNF792, ZNF799, ZNF8, ZNF800, ZNF804A, ZNF805, ZNF808, ZNF81, ZNF816, ZNF821, ZNF823, ZNF827, ZNF83, ZNF830,
ZNF837, ZNF839, ZNF84, ZNF845, ZNF846, ZNF85, ZNF850, ZNF852, ZNF860, ZNF862, ZNF865, ZNF875, ZNF888, ZNF91, ZNF92, ZNFX1, ZNG1A, ZNG1C, ZNG1E, ZNHIT1, ZNHIT3, ZNHIT6, ZNRD2, ZNRF1, ZNRF2,
ZNRF3, ZP3, ZPBP, ZPR1, ZRANB2, ZRANB3, ZSCAN10, ZSCAN2, ZSCAN20, ZSCAN21, ZSCAN22, ZSCAN25, ZSCAN26, ZSCAN29, ZSCAN30, ZSCAN31, ZSCAN32, ZSCAN5A, ZSCAN9, ZSWIM1, ZSWIM2, ZSWIM3, ZSWIM4, ZSWIM5, ZSWIM6,
ZSWIM8, ZSWIM9, ZUP1, ZW10, ZWILCH, ZWINT, ZXDA, ZXDC, ZYG11B, ZYX, ZZEF1, ZZZ3
